Compounds and their targets, Probes & Drugs
Organism: Homo sapiens

TBK1/IKKε-IN-4: TBK1 (biochemical pActivity 7.89)
PD119305: TBK1 (biochemical pActivity 8.22); PDPK1 (biochemical pActivity 7.58; cellular pActivity 8.02)
AZ13102909: TBK1 (inhibitor; biochemical pActivity 8.3)
MPI-0485520: TBK1 (inhibitor; biochemical pActivity 8.7); IKBKE (inhibitor; biochemical pActivity 8.52)
Tegavivint: TBL1X (inhibitor); CTNNB1 (inhibitor)
BC2059: TBL1X (inhibitor); CTNNB1 (inhibitor)
carbocyclic thromboxane A2: TBXA2R (agonist; biochemical pActivity 6.5)
STA2: TBXA2R (agonist; biochemical pActivity 6.72); PTGER3 (agonist; biochemical pActivity 7.64)
PD046205: TBXA2R (agonist; biochemical pActivity 7.0)
AGN 191976: TBXA2R (agonist; biochemical pActivity 7.8)
U46609: TBXA2R (agonist; biochemical pActivity 8.4)
EP 171: TBXA2R (agonist; biochemical pActivity 8.5)
[125I]BOP: TBXA2R (agonist; biochemical pActivity 8.7)
AGN192093: TBXA2R (agonist; biochemical pActivity 8.9)
SQ 26655: TBXA2R (agonist; biochemical pActivity 9.05)
I-BOP: TBXA2R (agonist; biochemical pActivity 9.13); PTGFR (agonist; biochemical pActivity 7.0); PTGER3 (agonist; biochemical pActivity 7.0)
VAPIPROST: TBXA2R (antagonist, modulator; biochemical pActivity 8.85)
RIDOGREL: TBXA2R (antagonist; biochemical pActivity 5.72); TBXAS1 (inhibitor; biochemical pActivity 8.15)
PBT-3: TBXA2R (antagonist; biochemical pActivity 6.31)
TERUTROBAN: TBXA2R (antagonist; biochemical pActivity 6.49; cellular pActivity 7.79; drug target)
ICI 192605: TBXA2R (antagonist; biochemical pActivity 7.19)
S-5751: TBXA2R (antagonist; biochemical pActivity 7.6); PTGDR (antagonist; biochemical pActivity 8.8)
NTP-42: TBXA2R (antagonist; biochemical pActivity 7.66)
[125I]PTA-OH: TBXA2R (antagonist; biochemical pActivity 7.7)
TERBOGREL: TBXA2R (antagonist; biochemical pActivity 7.96; drug target); TBXAS1 (inhibitor; biochemical pActivity 8.4; drug target)
SQ-29548: TBXA2R (antagonist; biochemical pActivity 8.15)
ONO-3708: TBXA2R (antagonist; biochemical pActivity 8.15)
IFETROBAN: TBXA2R (antagonist; biochemical pActivity 8.23)
[125I]SQ-29548: TBXA2R (antagonist; biochemical pActivity 8.3)
KW 3635: TBXA2R (antagonist; biochemical pActivity 8.9)
DOMITROBAN: TBXA2R (antagonist; biochemical pActivity 9.25)
I-SAP: TBXA2R (antagonist; biochemical pActivity 9.3)
CHEMBL383484: TBXA2R (biochemical pActivity 5.08; cellular pActivity 5.92); PTGER2 (biochemical pActivity 6.64; cellular pActivity 6.64); PTGDR (biochemical pActivity 8.59; cellular pActivity 8.59)
PMID27788040-Compound-6b: TBXA2R (biochemical pActivity 5.16); NPSR1 (cellular pActivity 7.09)
CRTH2_negative_control: TBXA2R (biochemical pActivity 5.19); SLC6A3 (biochemical pActivity 5.49); PTGDR2 (biochemical pActivity 5.96; cellular pActivity 5.96)
PD021072: TBXA2R (biochemical pActivity 5.68); PTGFR (biochemical pActivity 7.19; cellular pActivity 8.0)
Pinane Thromboxane A2: TBXA2R (biochemical pActivity 5.85)
CAY10471: TBXA2R (biochemical pActivity 5.86); PTGDR (biochemical pActivity 6.18); PTGDR2 (antagonist; biochemical pActivity 8.92; cellular pActivity 8.22)
PD093771: TBXA2R (biochemical pActivity 6.11)
PGH2: TBXA2R (biochemical pActivity 6.25)
